Organism: Homo sapiens
Source: Harmonizome dataset Pathway Commons Protein-Protein Interactions
Set type: interacting protein
Association: protein-protein associations from low-throughput or high-throughput protein-protein interaction data
Measurement: association by data aggregation

Genes (124):
MYBBP1A, RBSN, EIF4A2, ZBED4, NUCLEOLIN, ZNF300, WRN, RAB13, STT3A, SLC27A4, TNXB, KRT9, LRPPRC, RHOT1, CEBPZ, NCAPG, XRCC6, HSPA6, NUP93, HSPA5, NUP205, NDUFS1, SP1, INTS3, HSPA9,
SMPD4, CTNNB1, PARP1, MATR3, CLASP1, MSH2, TECR, PGAP1, AFG3L2, DDX21, PMM1, CCDC9, DDX41, IMMT, NOC2L, ITGB1, ELAVL1, TRRAP, L3MBTL3, ENOX2, DOCK8, SLC25A4, TRIM23, ADGRF5, TCERG1,
ZC3H11A, NUMA1, MYO6, ACADS, EEF1A1, BICD1, ATP1A1, IRF5, CTNNA1, HLTF, KDM1A, RHOT2, IMPA1, TRIM28, SEC61A1, SCD, AGPAT5, SHOC2, PCLO, TFRC, DHX9, UBA52, SLC2A1, MYO1C, MYO1B,
E2F3, DHCR7, RPS27L, SLC16A3, RFC1, INTS6, SLC25A5, UBC, NOTCH3, SLC25A6, AKAP8, KRT1, ATP2A2, NPLOC4, KRT14, SUN2, NOLC1, ATAD3A, LBR, SLC25A3, PRKDC, MSH6, AHCTF1, ZNF148, GTPBP2,
LMNA, NAT10, DHX33, TMEM33, TCF7L2, CPT1A, INTS5, HNRNPU, GPAM, RB1, HELLS, KAT2A, EFTUD2, SLC25A10, DDB1, SMARCA1, NUP98, HADHA, GPD2, POLG, XRCC5, ALB, SFMBT1, RPS3

Set: ALPI
alkaline phosphatase, intestinal. There are at least four distinct but related alkaline phosphatases: intestinal, placental, placental-like, and liver/bone/kidney (tissue non-specific). The intestinal alkaline phosphatase gene encodes a digestive brush-border enzyme. This enzyme is a component of the gut mucosal defense system and is thought to function in the detoxification of lipopolysaccharide, and in the prevention of bacterial translocation in the gut. [provided by RefSeq, Dec 2014] (NCBI Entrez Gene Database, 248)
Link: http://www.ncbi.nlm.nih.gov/gene/248
